phosphorelay response regulator activity
Arabidopsis thaliana, Gene Ontology annotations

Responds to a phosphorelay sensor to initiate a change in cell state or activity. The activity of the response regulator is regulated by transfer of a phosphate from a histidine residue in the sensor, to an aspartate residue in the response regulator. Many but not all response regulators act as transcriptional regulators to elicit a response.

Identifier: GO:0000156
Parent terms: is a molecular transducer activity
Aspect: molecular function
Evidence codes: IBA biological aspect of ancestor; IDA direct assay; IMP mutant phenotype; ISS sequence or structural similarity; TAS traceable author statement

Genes annotated directly (25):
- RR23 (response regulator 23): enables, ISS PMID:12068096
- ARR4 (response regulator 4): enables, TAS PMID:9607306; ISS PMID:12068096
- ARR7 (response regulator 7): enables, ISS PMID:12068096
- RR1 (response regulator 1): enables, ISS PMID:12068096
- RR5 (response regulator 5): enables, IMP PMID:18065689; ISS PMID:12068096
- RR13 (response regulator 13): enables, ISS PMID:12068096
- ARR11 (response regulator 11): enables, ISS PMID:12068096
- RR10 (response regulator 10): enables, ISS PMID:12068096
- RR21 (response regulator 21): enables, ISS PMID:12068096
- RR16 (response regulator 16): enables, ISS PMID:12068096
- RR2 (response regulator 2): enables, ISS PMID:12068096
- RR17 (response regulator 17): enables, ISS PMID:12068096
- RR18 (response regulator 18): enables, ISS PMID:12068096
- RR12 (response regulator 12): enables, ISS PMID:12068096
- ARR3 (response regulator 3): enables, IDA PMID:9482949; ISS PMID:12068096
- ARR6 (response regulator 6): enables, TAS PMID:9482949; ISS PMID:12068096
- ARR15 (response regulator 15): enables, ISS PMID:12068096
- CKI1: enables, TAS PMID:10610126
- RR24 (response regulator 24): enables, IBA
- ARR9 (response regulator 9): enables, ISS PMID:12068096; ISS PMID:9607306
- RR3 (response regulator 3): enables, ISS PMID:12068096
- RR22 (response regulator 22): enables, IBA; ISS PMID:12068096
- RR14 (response regulator 14): enables, ISS PMID:12068096
- RR19 (response regulator 19): enables, ISS PMID:12068096
- RR20 (two-component response regulator): enables, ISS PMID:12068096
